abnormal cellular response to reactive oxygen species during G0
Schizosaccharomyces pombe, PomBase single-locus phenotype annotations

A cell phenotype in which cells do not respond normally to reactive oxygen species, resulting in accumulation of oxidative damage including DNA damage, during G0 phase.

Identifier: FYPO:0000262
Synonyms: abnormal cellular response to reactive oxygen species during cell quiescence; abnormal cellular response to reactive oxygen species during quiescence
Parent terms: is a abnormal cellular response to oxidative stress

Genes whose perturbation gives this phenotype (1):
- tdp1 (tyrosyl-DNA phosphodiesterase 1): tdp1delta (deletion, cell growth assay) PMID:19197239
